GO0004012 phospholipid translocating atpase activity
Homo sapiens, miEAA, miRWalk GO mature

microRNAs (23):
hsa-miR-181a-5p, hsa-miR-16-5p, hsa-miR-222-3p, hsa-miR-20a-5p, hsa-miR-21-5p, hsa-miR-192-5p, hsa-miR-210-3p, hsa-miR-335-5p, hsa-miR-331-3p, hsa-miR-128-3p, hsa-miR-18a-3p, hsa-miR-124-3p, hsa-miR-122-5p, hsa-miR-484, hsa-miR-148b-3p, hsa-miR-92a-3p, hsa-miR-769-5p, hsa-miR-652-3p, hsa-miR-30a-5p, hsa-miR-9-5p, hsa-miR-197-3p, hsa-miR-423-3p, hsa-miR-744-5p
